# Leukemia Lymphocytic Chronic B-Cell

Organism: Mus musculus
Source: miEAA, miRWalk Diseases mature

microRNAs (2):
mmu-miR-16-5p, mmu-miR-15a-5p
